Organism: Xenopus tropicalis
Source: Gene Ontology annotations
Aspect: biological process
Evidence codes: IBA biological aspect of ancestor

Genes annotated directly: involved in, IBA (8):
LOC100498074 LOC105947252 piezo1 piezo2 pkd1l2 pkd1l3 pkd2 pkd2l1

Further genes annotated to more specific terms (8):
chrna10 LOC116411739 ptprq tcap tmc1 tmc2l tmem120a tmem87b

GO term: detection of mechanical stimulus
The series of events by which a mechanical stimulus is received and converted into a molecular signal.
Identifier: GO:0050982
Parent terms: is a detection of external stimulus; is a detection of abiotic stimulus; is a response to mechanical stimulus
Child terms with annotated genes: detection of muscle stretch (1); detection of mechanical stimulus involved in sensory perception (7)
